Gene set: Disorders of uterus, NEC
Species: Homo sapiens
Database: Enrichr library PheWeb 2019
Set type: genes mapped to variants associated with a trait
Resource: http://pheweb.sph.umich.edu/

Genes (14):
- AC003101.1
- ADCY1 (adenylate cyclase 1)
- ARID2 (AT-rich interaction domain 2)
- ARL4A (ARF like GTPase 4A)
- CNTN5 (contactin 5)
- PABPC5 (poly(A) binding protein cytoplasmic 5)
- PARL (presenilin associated rhomboid like)
- PPP1R8 (protein phosphatase 1 regulatory subunit 8)
- PRMT8 (protein arginine methyltransferase 8)
- SV2B (synaptic vesicle glycoprotein 2B)
- TPH2 (tryptophan hydroxylase 2)
- TRHDE (thyrotropin releasing hormone degrading enzyme)
- TTC6 (tetratricopeptide repeat domain 6)
- UMAD1 (UBAP1-MVB12-associated (UMA) domain containing 1)
